Gene list: GOBP_POSITIVE_REGULATION_OF_NOTCH_SIGNALING_PATHWAY
Species: Homo sapiens
Database: MSigDB 2026.2.Hs, GO biological process
Description: positive regulation of Notch signaling pathway
Exact source: GO:0045747

Members (45):
AAK1, ACVRL1, BMP2K, CCN3, DLL1, DLL4, ENHO, EPN2, GATA5, GDF2, HES1, HES5, IL6ST, ITGB1BP1, JAG1, JAG2, KIT, MESP1, MIR126, MIR212, MRPL4, NOD2, NOS3, NOTCH2NLA, NOTCH2NLB,
NOTCH2NLC, PDCD10, POGLUT1, PRKCI, RHBDF2, RMP64, ROBO1, ROBO2, SRC, STAT3, TGFB2, TM2D1, TM2D2, TM2D3, TP63, TSPAN14, TSPAN5, WNT1, YAP1, ZMIZ1
